GO term: monoatomic ion transmembrane transporter activity
Species: Candidozyma auris
Database: Gene Ontology annotations
Description: Enables the transfer of an ion from one side of a membrane to the other.
Identifier: GO:0015075
Synonyms: ion transporter activity
Parent terms: is a transmembrane transporter activity
Child terms with annotated genes: monoatomic ion channel activity (19); monoatomic cation transmembrane transporter activity (129); monoatomic anion transmembrane transporter activity (7); active monoatomic ion transmembrane transporter activity (57)
Aspect: molecular function
Evidence codes: IEA electronic annotation

Genes annotated directly (1):
- B9J08_005526: enables, IEA

Further genes annotated to more specific terms (137):
B9J08_000003 B9J08_000170 B9J08_000262 B9J08_000405 B9J08_000473 B9J08_000501 B9J08_000591 B9J08_000804 B9J08_000867 B9J08_000969 B9J08_000982 B9J08_001005 B9J08_001150 B9J08_001162 B9J08_001183 B9J08_001185 B9J08_001254 B9J08_001351 B9J08_001360 B9J08_001677 B9J08_001774 B9J08_001784 B9J08_002080 B9J08_002108 B9J08_002173
B9J08_002199 B9J08_002464 B9J08_002491 B9J08_002699 B9J08_002759 B9J08_002789 B9J08_002836 B9J08_002901 B9J08_002950 B9J08_002974 B9J08_003002 B9J08_003040 B9J08_003122 B9J08_003138 B9J08_003146 B9J08_003300 B9J08_003341 B9J08_003657 B9J08_003664 B9J08_003747 B9J08_003776 B9J08_004012 B9J08_004266 B9J08_004448 B9J08_004494
B9J08_004753 B9J08_004933 B9J08_005285 B9J08_005395 B9J08_005509 B9J08_005522 CCH1 CJI97_000010 CJI97_000025 CJI97_000027 CJI97_000145 CJI97_000148 CJI97_000177 CJI97_000259 CJI97_000263 CJI97_000339 CJI97_000405 CJI97_000435 CJI97_000678 CJI97_000805 CJI97_000855 CJI97_000885 CJI97_000988 CJI97_001001 CJI97_001025
CJI97_001026 CJI97_001244 CJI97_001356 CJI97_001421 CJI97_001423 CJI97_001444 CJI97_001458 CJI97_001518 CJI97_001608 CJI97_001729 CJI97_001889 CJI97_002035 CJI97_002072 CJI97_002073 CJI97_002271 CJI97_002339 CJI97_002435 CJI97_002445 CJI97_002517 CJI97_002554 CJI97_002642 CJI97_002692 CJI97_002751 CJI97_002820 CJI97_002879
CJI97_002891 CJI97_002911 CJI97_003027 CJI97_003076 CJI97_003198 CJI97_003210 CJI97_003218 CJI97_003375 CJI97_003416 CJI97_003476 CJI97_003582 CJI97_003591 CJI97_003732 CJI97_003739 CJI97_003821 CJI97_003848 CJI97_004011 CJI97_004018 CJI97_004329 CJI97_004336 CJI97_004407 CJI97_004686 CJI97_004699 CJI97_004806 CJI97_004859
CJI97_004958 CJI97_005017 CJI97_005222 CJI97_005293 CJI97_005303 CJI97_005369 CJI97_005432 CJI97_005478 CJI97_005587 CJI97_005591 CJI97_005594 CJI97_005607
